non-membrane-bounded organelle assembly (GO:0140694)
Mus musculus, miEAA, GO Annotations indirect mature

microRNAs (5):
mmu-miR-1912-3p, mmu-miR-19b-3p, mmu-miR-425-5p, mmu-miR-543-3p, mmu-miR-9-5p
